GO term: azole transmembrane transport
Species: Macaca mulatta
Database: Gene Ontology annotations
Description: The directed movement of azoles, heterocyclic compounds found in many biologically important substances, across a lipid bilayer, across a membrane.
Identifier: GO:0045117
Parent terms: is a transmembrane transport; is a nitrogen compound transport
Child terms with annotated genes: thiamine transmembrane transport (6); L-histidine transmembrane transport (6)
Aspect: biological process
Evidence codes: IEA electronic annotation

Genes annotated directly (1):
- SLC28A1 (solute carrier family 28 member 1): involved in, IEA

Further genes annotated to more specific terms (12):
- SLC7A1 (solute carrier family 7 member 1)
- SLC38A5 (solute carrier family 38 member 5)
- SLC66A1 (solute carrier family 66 member 1)
- SLC25A29 (solute carrier family 25 member 29)
- SLC15A4 (solute carrier family 15 member 4)
- SLC22A2 (solute carrier family 22 member 2)
- SLC38A3 (solute carrier family 38 member 3)
- SLC22A1 (solute carrier family 22 member 1)
- SLC19A3 (solute carrier family 19 member 3)
- SLC25A19 (solute carrier family 25 member 19)
- SLC44A4 (solute carrier family 44 member 4)
- SLC19A2 (solute carrier family 19 member 2)
